Organism: Rattus norvegicus
Source: Gene Ontology annotations
Aspect: molecular function
Evidence codes: IBA biological aspect of ancestor; IEA electronic annotation; ISO sequence orthology

Genes annotated directly (1):
- Fut8 (fucosyltransferase 8): enables, IBA; IEA; ISO

GO term: alpha-(1->6)-fucosyltransferase activity
Catalysis of the transfer of an L-fucosyl group from GDP-beta-L-fucose to an acceptor molecule to form an alpha-(1->6) linkage.
Identifier: GO:0046921
Synonyms: alpha(1,6)-fucosyltransferase activity; alpha-(1,6)-fucosyltransferase activity; alpha-1,6-fucosyltransferase activity
Parent terms: is a fucosyltransferase activity
Child terms with annotated genes: glycoprotein 6-alpha-L-fucosyltransferase activity (1)
